# decreased fertilization frequency

Organism: Mus musculus (genes given as human orthologs)
Source: Harmonizome dataset MPO Gene-Phenotype Associations
Set type: phenotype
Association: gene-phenotype associations from phenotyping studies of knockout mice
Measurement: association by various assays depending on phenotype

the number of secondary oocytes each penetrated by a spermatozoon followed by fusion of the male and female pronuclei are fewer than expected (Mammalian Phenotype Ontology, MP_0009647)

Genes (16):
GPX4, TEX101, TRPV6, CSF1, DKKL1, NOS3, C1orf56, PRSS21, GOLGA3, AHR, SPESP1, EPHB6, PIP5K1B, PLA2G3, PIP5K1A, TTLL5

Link: http://www.informatics.jax.org/searches/Phat.cgi?id=MP:0009647
